SKI (SKI proto-oncogene)
Homo sapiens, ChEA3 tissue library, heart

Content: genes co-expressed with the factor in samples of this tissue

Co-expressed genes (300):
SEC16A, PIP5K1C, MYO9B, HDAC7, SLC9A1, CIC, TATDN2, RBCK1, AP2A1, CLSTN1, PTPN23, PCNX3, ABL1, TSPAN4, TBC1D9B, BLOC1S3, SHC1, RELA, ATN1, SIDT2, NADK, AP2A2, INF2, ATP13A1, ARHGAP23,
SLC38A10, ZDHHC5, STAT6, MGRN1, BCL9L, SCYL1, ABCC1, SYVN1, GAK, MLLT1, PPP6R1, TNFRSF1A, CYTH3, LRP5, SNX33, CIZ1, IP6K1, TRIM26, KIRREL1, NCOR2, MLXIP, TPD52L2, SDF4, GALNS, SMG6,
SCAMP4, TBC1D10B, UBE2Z, CDC42EP1, TMEM214, DHX38, CANT1, CLPTM1, MED15, KMT2B, NCKAP5L, TMEM115, JOSD1, COLGALT1, SCAF1, ZFYVE1, MAN2B1, WBP1L, VPS26B, PLXNB2, EHD2, PIAS3, ANKRD13B, NDOR1, PTTG1IP,
LMF2, NPLOC4, AKT1S1, TBC1D13, IDUA, GANAB, ABCA2, NPR2, LATS2, CAMKK2, SYDE1, BSDC1, TSHZ3, CYB561D1, TBC1D20, PNPLA6, ZNF319, TNPO2, MAPK3, CTIF, CTDSP2, NUMBL, NCDN, LY6E, MAPK7,
PML, RIC8A, SRPRA, AP5Z1, TMEM184B, SSH3, FNBP1, CDC16, ACTN4, GRINA, LRFN3, ARHGEF17, FGFRL1, ARHGDIA, GAA, HMGXB3, SZRD1, GNA11, SBF1, STX5, HSPG2, TRAF3, MBD1, LZTR1, ANKRD11,
PACS1, SLC35C1, PDGFRB, PLOD3, SETD1A, PLXND1, RAB5C, IQSEC2, NAB2, GIT1, PLXNA1, NUCB1, NPHP4, CTSA, TFE3, MYO1C, UBP1, RARA, GPR137, IRAK1, SIRT7, TESK1, KSR1, MARVELD1, REXO1,
ZNF783, CLCN7, HECTD3, ARHGEF1, SEC63, MED26, RASA3, GOLPH3, SMPD4, HPS1, ADGRA2, CEP170B, DDX49, ATG2A, CSF1, ZNF777, NOL6, VOPP1, SCAMP2, MGAT4B, NCLN, ZDHHC8, VPS39, PMM1, SUMF2,
RRBP1, TBC1D16, CTTN, STARD3, HGSNAT, SUFU, FAM20C, DAD1, MEN1, SLC35E2B, CACTIN, EIF4G1, ARSA, MBD6, TSPAN17, SLC66A1, TMEM250, EFEMP2, SLC12A9, RNPEP, PHLDB1, GNB2, TRAF7, TRAPPC14, PI4K2A,
SIN3B, DCTD, CC2D1B, CSNK1D, IGFBP4, HDAC10, SLC45A3, NAGLU, TBC1D10A, TM9SF4, SGSH, TRIM3, MTMR11, DGKQ, VASN, SEC24C, TPRG1L, BICRA, PRR14, CD99, SHFL, MXRA8, GDI1, ZNF213, TADA3,
INTS15, RMDN3, INTS1, GOLGA2, STIMATE, TGOLN2, RAB11FIP5, PPP1R18, SPRN, PEPD, PIGG, ANAPC2, ACVR1, SLC12A4, CORO2B, MAN1B1, CAPZB, RHBDF1, IGHMBP2, XPO6, COL6A2, FRMD8, MAN2B2, NDEL1, TMEM150A,
NCSTN, TMEM185B, TPRA1, USP20, MRC2, APP, B4GALT3, PLBD2, SUPT6H, PIK3R2, PXN, AGPAT1, OSBPL5, GRN, SCARB2, RETREG2, ARFIP2, TMEM43, GRB2, ERGIC1, ZYX, ANKRD54, ADAMTS10, GPAT4, SCARF2,
RUSC2, GPR108, UBN1, TOLLIP, PXDC1, LRP1, GSK3A, TYK2, ENTREP3, ZFPL1, MEPCE, SNAPC4, KMT5A, CALHM2, PRKD2, FKBP9, DPAGT1, CHMP1A, SLC38A12, SNAPC2, SUPT5H, CHD3, NXPH4, RHOC, SPHK2
